Organism: Macaca mulatta
Source: Gene Ontology annotations
Aspect: biological process
Evidence codes: IBA biological aspect of ancestor; IEA electronic annotation

Genes annotated directly (6):
- STN1 (STN1 subunit of CST complex): involved in, IBA; IEA
- CTC1 (CST telomere replication complex component 1): involved in, IBA
- ZBTB48 (zinc finger and BTB domain containing 48): involved in, IEA
- TERF2IP (TERF2 interacting protein): involved in, IEA; IBA
- RAD51 (RAD51 recombinase): involved in, IEA
- DCLRE1B (DNA cross-link repair 1B): involved in, IEA

Further genes annotated to more specific terms (19):
- POT1 (protection of telomeres 1)
- XRCC5 (X-ray repair cross complementing 5)
- PTGES3 (prostaglandin E synthase 3)
- NHP2 (NHP2 ribonucleoprotein)
- TERT (telomerase reverse transcriptase)
- GAR1 (GAR1 ribonucleoprotein)
- DKC1 (dyskerin pseudouridine synthase 1)
- HSP90AA1 (heat shock protein 90 alpha family class A member 1)
- TEP1 (telomerase associated protein 1)
- A0A1D5QRA2
- WRAP53 (WD repeat containing antisense to TP53)
- ACD (ACD shelterin complex subunit and telomerase recruitment factor)
- A0A5F7ZUD2
- RPA1 (replication protein A1)
- TERF1 (telomeric repeat binding factor 1)
- HSP90AB1 (heat shock protein 90 alpha family class B member 1)
- RAD50 (RAD50 double strand break repair protein)
- HMBOX1 (homeobox containing 1)
- NOP10 (NOP10 ribonucleoprotein)

GO term: telomere maintenance via telomere lengthening
Any process that contributes to the maintenance of proper telomeric length and structure by affecting and monitoring the activity of telomeric proteins and lengthening the telomeric DNA.
Identifier: GO:0010833
Parent terms: is a telomere maintenance
Child terms with annotated genes: telomere maintenance via telomerase (19)
